# Central serous chorioretinopathy

Organism: Homo sapiens
Source: Enrichr library Rare Diseases AutoRIF ARCHS4 Predictions
Set type: genes associated with a disease
Resource: https://amp.pharm.mssm.edu/geneshot/

Genes (200):
A1CF AADAC ABCB11 ABCB4 ABCC6 ABCG5 ABCG8 ACAA1 ACOT12 ACOX2 ACSM2A ACSM2B ACSM5 ADH1A ADH1C ADH4 ADH6 AFM AGT AGXT AGXT2 AKR1C4 ALB ALDH4A1 AMBP
AMDHD1 ANG ANGPTL3 AOX1 APCS APOA5 APOC1 APOC2 APOC3 APOC4-APOC2 APOF APOH ARG1 ASGR1 ASGR2 ASL BAAT BHMT2 C1R C1RL C1S C2 C3 C3P1 C4A
C4B C4BPA C4B_2 C5 C6 C8A C8B C9 CES1 CFB CFH CFHR2 CFHR3 CFHR4 CFHR5 CFI CP CPB2 CTDSP1 CYP2A6 CYP2C18 CYP2C8 CYP2C9 CYP2D6 CYP2E1
CYP4A11 CYP4A22 CYP4F2 CYP4F3 CYP8B1 DPYS EHHADH ENTPD5 EPHX1 F11 F12 F13B F2 F5 F7 F9 FCN2 FGA FGB FGG FGL1 FMO3 FMO5 FTCD FURIN
G6PC1 GBP7 GJB1 GLUD1 GLYCTK GNMT GPT GYS2 H6PD HAL HAO1 HAO2 HGD HGFAC HNF4A HP HPD HPN HPR HPX HRG HSD17B6 IGFALS IL13RA1 INHBC
ITIH1 ITIH2 ITIH3 ITIH4 KHNYN KNG1 LPA LRG1 MAOB MASP2 MAT1A MBL2 MLXIPL MST1 MST1P2 MTND4P20 NAT2 NR1H4 NR1I2 NUCB1 ORM1 ORM2 OTC PAH PC
PCK1 PCK2 PGLYRP2 PLG PLGLB2 PON1 POR PPP6R2 PROC PRODH2 RBP5 RP4-608O15.3 RP5-966M1.6 RXRA SAA4 SDS SEC16B SELENOP SERPINA1 SERPINA3 SERPINA4 SERPINC1 SERPIND1 SERPINF2 SERPING1
SLC22A1 SLC22A7 SLC25A47 SLC26A1 SLC28A1 SLC2A2 SLC38A10 SLC38A3 SLC39A14 SLCO1B1 TAT TDO2 TF TMEM127 TMPRSS6 TMT1A UGT1A3 UGT1A4 UGT2B10 UGT2B4 UGT2B7 UROC1 VNN1 VTN ZSWIM8
